Organism: Homo sapiens
Source: Harmonizome dataset Roadmap Epigenomics Cell and Tissue DNA Methylation Profiles
Set type: cell type or tissue
Association: gene-cell type or tissue associations by differential methylation of gene across cell types and tissues
Measurement: DNA methylation by bisulfite sequencing, MeDIP-seq, or MRE-seq

High dna methylation (1386):
PFKFB2, CD44, NAPB, LOC541473, C11orf86, WIPF3, TNRC18P1, PAG1, SLC17A9, PUS10, STAG3L3, SEC14L1, NLRP8, TBC1D22B, FAM110D, POU2F2, NEUROG2, NUBP1, SLC2A7, IL25, MAP3K15, LINC00229, MORN3, NOTUM, MED12L,
PHF1, DISP2, ANXA2R, NFASC, BMP1, ANKRD13D, B9D1, RP1, PTPN14, AHRR, CACNA1C-AS1, TMX2-CTNND1, TRAPPC2L, TRPM6, HAPSTR1, EFR3B, RBM25, NPHP4, PDGFD, DDI1, PPP2R3A, LOC100507501, LOC100506274, SHISA2, ESAM,
LOC285768, PDGFB, NUAK2, MRAS, FAR2, ZFAT, GGACT, C11orf21, LTK, EXOSC4, IVNS1ABP, INO80D, DIS3, PDE6A, CAPN5, CCDC22, FAM120C, LOC339807, UTRN, PAK5, TNNI1, LRAT, FADS2, REEP6, LRCH4,
IER5, PRR23A, POU2AF2, CDRT15P3, CHRNB2, STK16, DCLRE1C, NT5M, STEAP4, TFR2, STX1A, F11, GATA6, SATB1, SNRPA1, C20orf204, CSF1R, PUM3, CPAMD8, MRPL48, CRLF1, MSR1, FAM3B, VSTM5, PAIP1,
GRAMD1C, PKNOX2, ZNF407-AS1, MXRA5, TTC39C, FLJ31104, IL6ST, ITM2C, CDSN, TMCO1, THBS2, GALR3, SLC13A3, XIRP1, USP32, MGC45800, ZNF350, WSCD1, MYB, SNX29P1, GPRIN2, LINC00689, PSMC3, ASF1A, SLC26A10P,
SLC6A7, MEIG1, TSPAN11, TMIGD2, CHD4, SIRT6, CLCNKA, NEDD4L, FNIP2, MAN1A2, CERT1, RALY, EVC, KRT19, HES5, GCDH, ADGRB3, PAX8, OMA1, SNRPB, INTS1, SLC2A6, ACADL, FCHSD1, CXCL16,
DPM1, ZSCAN32, SFXN1, SPDYC, MIR3653, FAM90A27P, RAB9B, FAM50A, IL16, PI16, PRKCA, INS-IGF2, INHBA, INHBA-AS1, AASDH, MYO1E, REEP3, SEZ6L, MX1, SLC67A1, LDLRAP1, PBXIP1, TOR1A, MYH10, PELI2,
ELL3, NR2F1-AS1, COL19A1, ZNF503-AS2, SYCN, KANSL1, DDX11, TRIM36, NUAK1, DLGAP2, CCNDBP1, TMEM255B, IGFBP7, PRODH, LRP2, PHF11, MAMLD1, DOK4, SH2D2A, HLA-DMA, FAM3A, ADK, TSLP, PRKCQ-AS1, SLC61A1,
ANK2, RBM6, FLJ43879, WDR44, DAGLB, PES1, USP18, WDR17, MIMT1, PGC, SRPK1, LOC100128993, GLCCI1, FAM171A1, LOC389033, TTC23L, PSRC1, RAMP2-AS1, DHTKD1, PEAK1, MRGPRE, SYT13, SEMA4F, MIR1247, FLJ16124,
ZDHHC18, ERAP1, BRDT, GRIPAP1, TCEAL4, MAST2, LINC00642, MUC2, UVRAG, GRIK4, ZNF276, MAGEL2, RUNX2, INTS6L, SHANK2, PDLIM1, TMEM181, SLBP, TMTC2, CES4A, CPSF4, LOC100652824, ADRA1D, ACTR6, NMNAT2,
ARHGEF11, PPP3CC, TLL1, BHLHE41, SPECC1, ULK4, LNX1, PLCB1, CORT, CENPS-CORT, MCM5, MED13, PAX3, ACTN2, TBC1D4, HMGB2, FAM13A, GNL3L, CSPG5, SLC52A1, PI15, VOPP1, CTNND1, ARGLU1, ABI2,
HYCC2, HM13, RBM12B, PTPN3, WDFY3, CLCNKB, DLL1, CNKSR2, PTPRO, HMGA1, MIR149, SRSF9, GJB7, SLC30A10, TMC1, GMPR, KCTD2, MMS19, TYW5, PCYOX1L, NT5C1B-RDH14, GHRLOS, DLG3, ZNF773, RPGRIP1,
IL4I1, C2CD4A, MIR3621, DCST1, EPB41L4B, CD59, ZNF668, HPCAL4, DLGAP1, SERPINB6, SHCBP1, RIPK3, SMYD4, RTN3, BASP1, RIPOR2, GCC1, CYBRD1, TARS3, SLC35A5, SHF, GPR157, ZC3H13, CD79B, SOX4,
APCDD1, C20orf144, TMIE, BMP8A, STAG2, LOC442497, SGCD, TMEM117, ESX1, RNF113A, ACCSL, CHRNA4, SOWAHA, SIX4, SDC2, ARHGAP30, CDCP1, ZNF367, YJU2B, WTIP, NPEPL1, RCAN2, PSORS1C1, LIMD2, FHAD1,
CALD1, SLC38A3, CNTN3, CEP128, FSD1, PEX26, RFC2, PSMA7, IRS4, GPR55, UPRT, PTMA, GATA3-AS1, PIR-FIGF, PIR, ZFP69, RSF1, ZNF185, ALDH1A2, CAPZA2, CBR3-AS1, ZNF804A, PGPEP1L, SAMD12-AS1, SAMD12,
NT5C1B, EYS, TMEM74, LRRN4, CFAP298, FAM225B, THTPA, ZFHX2, HTATSF1, CA13, TUSC3, ACSM5, LOC100132215, LOC649133, FAM81A, FHIP1A, ZBTB33, NME1-NME2, PNLDC1, HAND1, SLC25A33, HSP90AA1, UNG, SELENOV, ME1,
SPHK1, NAIF1, NT5DC3, WFIKKN2, ATP6V0C, PYGO1, SNHG32, DOCK10, DENND10P1, NUP93, SLC25A5-AS1, NDST1, POU6F1, CHRAC1, NDUFB2-AS1, MIR718, NDUFB2, ATG13, KIAA0513, OSCAR, SEPTIN3, FAM3C, TSPAN9, GLB1L3, LOC349160,
EPHA6, TUBB2B, AGRN, PIM3, SLC38A12, EVL, ZNF702P, BGN, PEG3, P4HA1, MCM9, ZDHHC9, GJB6, ASCL2, PHKA1, ZDHHC19, GANAB, TVP23B, MICAL3, LINC00301, LOC100289495, PRR7-AS1, FRMD3, JOSD2, SLC9A3-OT1,
DRAM1, PGM1, LOC100128770, GATM, TEX30, TAF5L, NETO2, ADGRV1, SSR4, ZSCAN25, ANKRD24, NR5A2, SEPTIN6, GRIN2C, ADSS1, TEX101, PGLS, ZNF273, TSPYL2, TBC1D5, MYC, VSX2, APLN, NR2F2-AS1, ENPP6,
FBXO7, BNC1, SLC25A40, GTPBP3, RBM17, PTPN2, ZNF821, CBFB, MAFF, KCNN1, TNPO1, SLC10A3, FGD4, LAMTOR5, KRT79, TOB2P1, MAP3K1, FOXN4, KLHL15, DDX20, IZUMO1, SDF2L1, KIAA2013, LIPC, ABLIM2,
CHCHD6, METAP1, RAB19, HELB, ZC3H6, CREB5, NLGN3, TOMM70, RELB, LRRC26, C1orf87, GALNT3, H1-4, MAGEA12, MDK, MXI1, MAFG-AS1, SOX12, DNAJA3, UGT1A8, UGT1A9, POF1B, OSMR, UGT1A7, UGT1A6,
UBQLN1, UGT1A4, UGT1A5, UGT1A3, UGT1A10, UGT1A1, ZBTB26, GATA5, CPNE5, UBQLN2, LONRF3, BFSP2, LRRC14, POLB, CYP1B1, SSTR3, AK4, LINC00926, SLC17A3, HIVEP1, PRKG2, ISL2, THOC7, ARHGAP45, FSCN1,
SOD3, IL20RB, CYB5D2, ARHGAP26, NDUFB11, CSAG4, TNFSF14, MCTP1, RALA, SUV39H2, LOC100126784, PCSK1N, MIAT, ACSL1, MIR202, DDRGK1, PYGM, RADIL, SNTB2, HSPA12B, ANKRD26, LSM14B, LOC440600, EIF1B-AS1, DNAAF9,
DAB2IP, TMEM176A, FXR2, SHBG, NDRG2, ANHX, SERPINB13, IRF2, VLDLR, PIK3C2G, NME2, SPMIP4, SCARA5, KDM3A, MEIS3, SKAP2, KCNIP2, HNRNPA2B1, ZNF408, SEMA3A, TNKS, CACNA1F, OVCH1-AS1, KCTD6, LRRK1,
MB, TMEM171, SLC38A5, DHFR, RAPGEF3, LOXL3, TESMIN, APCDD1L, FST, SHISA8, MIR4523, PHYHIPL, KRT18, SLC25A5, STEEP1, FGD5-AS1, ARIH2OS, AHDC1, OAS2, DPYSL2, LOC646626, TMEM161B, BCL10, HAPLN2, ZNF582,
CCNF, AVEN, FLG, TMCC1, ARHGAP36, SYVN1, GDF10, MPG, VBP1, ZNF536, DUOX2, CHST10, LRIG3, NECAB3, PGRMC1, BEX5, SSBP2, ZNF492, DHX58, CRADD, MAGIX, ASB16-AS1, SCN4A, HDAC3, MBOAT2,
CYP1A1, IKBKG, ZBTB48, CSMD1, AFMID, NBEA, BMAL2, MXD4, LOC100133286, TPT1, HOXA7, F11R, WHRN, JAZF1, MLXIPL, CYP11A1, GPR12, PALM3, WIPF2, TBX2, TMEM235, RAB33A, CYB5R1, EGR2, C6orf141,
RHOBTB3, DLEU1, NHSL1, SEZ6L2, FAM168A, EMSY, SRPX, IGSF9, ATG10, MIR548F5, STOX1, C19orf44, GPC1, RAPGEF2, RACGAP1, LOC100289673, GRK7, BRD7, SLC25A14, PPIF, RBMX2, LOC100131635, ENTREP2, PIWIL3, LTAP1,
SERF2, PPP1R3F, DNMT3B, KCNG1, TM7SF2, PROKR1, ERCC6L, SLC9A6, ANKRD39, TSPAN16, KISS1, CARTPT, SMUG1, KLHL13, C5orf58, OGFR-AS1, COQ3, SCN1B, ABCC8, HMGB1, CSGALNACT2, TMEM185A, RIIAD1, MOCS1, TTR,
FKBP2, POU2F3, MAGEA5P, UBE2D1, PCCB, RAP1B, ASGR1, RPS6KA5, MX2, APBA1, ZFR, PAK6-AS1, DOCK11, POTEA, PAICS, CDKN2AIP, SEPTIN14, RPP21, TRIM39-RPP21, AK8, IKBIP, RAB3IP, CERKL, LATS2, UBA1,
TSR2, PAK6, OTUD4, MID1IP1, IDH3B, SOWAHD, ACMSD, RASSF1, SELENOT, LRRC30, ZNF804B, NEDD1, GLB1L2, KLF13, DNASE1L1, ZNF746, EPHX4, TRADD, PXK, CFHR3, WIPF1, RAB5IF, NFAM1, EVA1A, SLC22A6,
NRIP3, WDR45, TCEAL1, ESR1, ZMIZ1-AS1, PTGDR, RNF34, SIX3, MOG, SLC1A5, TSHR, PRMT8, MAL, NPB, PPP1R36, SCGB3A1, NR4A3, BMP7, TTC34, UBE2J1, SNN, SLC25A53, APOL5, CMPK1, LOC100130992,
RASGRP1, ZNF281, MTMR1, SCT, SNHG1, AQP2, MGAT3, MEF2B, GRIA3, TMTC1, PRCD, SLC2A11, PPCS, RPL36A-HNRNPH2, FMR1, GPT2, PHKB, CASP9, BEND6, USP11, ALDH3B2, MKI67, RNF182, ZNF333, ADAMTS8,
ZC3H8, SLC66A3, CFAP119, CLEC2L, LEF1-AS1, PRR7, TIMM13, POU3F4, RPGR, WDR37, PBX4, MIR548A2, STARD8, CLCN5, CCDC120, PHKG1, MAPK13, PLCD1, ZNF335, BEST1, TNPO3, ARHGAP6, IFI6, MDFI, PGBD5,
CATSPERD, UCHL1, TNFRSF13C, LPAR2, GPR137, SACK1F, DNAJC15, NODAL, ANKRD16, ABHD14A-ACY1, POM121L12, FOXB1, GYG2, C2orf72, CES5A, SUPT16H, RPS16, SMARCE1, MAP3K13, SCML1, DDX3X, USP30-AS1, PIGL, CARNS1, OCRL,
EPHB1, HOXA9, TLE1, OVCH1, C19orf25, COL11A2, CHRM1, LINC00663, LTBP4, ZNF674, TLK1, ZNF674-AS1, XIAP, UPF3B, CHST7, SIAH3, RPS7, UBL4A, NDUFV2, ZEB1, PHC1, RMND5A, PIAS2, CD226, BCL6,
FOXP1, GPRASP2, DYNLL2, NOX5, B3GALT5-AS1, FAM222B, THAP7-AS1, UCP2, FTX, ZNF652, KCNG3, NRL, KIR3DX1, SYP, FRAT1, IRAK3, SERTAD2, GRIP2, GSPT2, PLCB4, YTHDF3, CXorf49B, USPL1, KCNK5, YJU2,
TAFA3, LOC100132111, TTC39B, NFIL3, TAF10, RIN1, CXCL1, FAM168B, FADS3, CENPA, KNTC1, HNF1B, SPATS2, LINC00710, HLCS, ZNF98, HPRT1, CCDC74A, CIBAR1, SCML2, GPC3, RAB22A, EBF4, ELOA2, CRABP1,
FN1, SLC25A17, CYB561A3, DERL1, GHR, UBAC2, YOD1, RSPO4, NEURL1B, MAPK15, LOC100129518, ZNF395, MYRF-AS1, SSR1, RAB39B, FAM169A, VCF2, LOC389906, GIPC2, FAM229A, FLJ39080, CRIP2, TMPRSS13, KCNQ1DN, CPLX1,
CPOX, ZNF217, ARB2A, EDA, NUDT10, EBF3, USP30, PNPT1, ATP8A2, WNT5A, PLEKHM3, VEZF1, ABHD16A, PPP2R1A, USP39, BEX3, ZNF317, RPL36A, TIMM17B, PCDHAC2, CPZ, FAM124A, HNRNPH2, ARPC3, RNF6,
AMMECR1, GPR173, ZNF41, BTNL8, FGF22, AKR1D1, RNF216P1, GPR78, GMDS, DKFZP434A062, GPCPD1, IGSF3, GOLGA5, SHISA3, LPIN1, NDEL1, TNFRSF12A, CYB5A, RTL8A, COL11A1, PIGA, FOXD4L1, ST6GAL2, MEDAG, TMEM47,
TEX26-AS1, C1orf115, SLA, MID2, CKB, ANKRD13B, SARM1, WASL, MIR3618, DIDO1, HSF4, ZPLD1, NRCAM, ARHGEF9, LY6S-AS1, FNBP4, HCP5, PDE6D, RRM1, PSMC1, SOX6, C2CD4C, DGCR8, HMGN2, PUF60,
MAFG, BRD4, CRB1, LOC145845, RPS6KA3, UBE2C, SLC8A1-AS1, KRT71, CDR2L, CACUL1, LRRC4B, ARSH, SH3BGR, LCA5L, PTCHD4, TMEM164, IL11, MT1IP, USP20, PNLIPRP1, LINC02870, GDA, CABP7, EMB, KRT5,
LARP1, C18ORF21, ARX, SALL2, RLF, HOXC11, SLC2A9, MIR412, PCBP1, MT1L, MT1M, PCYT1B, LINC00954, LHX6, DCAF10, TOP1MT, LANCL3, CALM1, CACNA1G-AS1, CRACDL, HOXA6, PMS2CL, TTLL11, RPS6KA2-IT1, DOC2GP,
TBCA, BMP2, MCOLN3, GABRE, CNTLN, FECH, LRP12, LOC100129520, KDM5C, MBNL3, SNRK-AS1, GIMAP8, ABHD16B, KAZALD1, GRM5, LOC100132891, PSMD10, ATG4A, PSKH2, NOS2, NOP10, COL9A1, GATA4, UBE2DNL, SLC25A43,
LOC100335030, EIF1AX, DIXDC1, RUNX1, TMSB15B, EDA2R, RTL8B, NSL1, SYCE1L, SPATA22, BCYRN1, TIMM8A, BSPRY, ELAVL3, PRRT1, SCIN, SPESP1, IGDCC3, SNAP25-AS1, H3C11, TTC9, FAM199X, MIR4500HG, TMSB4X, RPL19,
PPFIA4, SEC22C, SP110, TLX2, MRPL20, PRPH, BRCC3, AQP3, SLC22A31, FXYD5, CUEDC1, MAP6, LAMC2, MCF2L2, RGL3, LINGO2, MAP7D3, ATF3, TAF8, PLP2, PCDHAC1, TAB3, ROMO1, SCARF2, ZMYND15,
HHEX, AK5, PCK2, TSPYL6, TG, INTS14, CETN2, KLHL6, FAM156B, MAZ, PDE8A, ENY2, SNRPA, EMX1, VPS9D1, DDN, CDK5R2, DPF1, C5AR1, BEGAIN, TMEM150C, RHEB, LAS1L, YBX1, CALR,
EBPL, KIFC1, ALX3, CD52, HBZ, SPR, ZNF714, RAD54B, COX10-DT, OSR1, CLDN5, DACH2, BCRP3, UBE3A, HDX, LOXL2, HOXC10, PPP1R14B, RPS4X, SEPHS2, CPNE2, FAM161B, ANAPC16, NUDT11, DTX1,
LOC100288123, GBE1, UNC93A, EOLA2-DT, PKM, RIMS1, SLC26A1, GPR50, ANKRD18A, UTF1, RPN2, FBXO3, CYP2S1, VKORC1L1, ELL2, LOC440461, PRRG3, MATCAP1, TANGO2, TMEM141, GMIP, PVRIG, B3GNT4, NXPE3, MAST4,
PKIB, MAP4K2, PCK1, LPAL2, NFKBIE, USP27X, C1orf21, EPCAM, QKI, GNAS, CCDC160, CAMSAP2, ETV5, EGFL6, N4BP1, GID8, ARMCX4, EMC4, B3GNT9, BAALC, MSANTD3, CRHR1, NDRG4, PCBP3, PRSS36,
KCNC4, P4HTM, PGK1, RNF157, STMN1, FOXP4, C22orf39, TGS1, TMEM68, GSTO2, TBX1, NOVA2, SAXO6, RAD52, OCA2, F8A1, PIWIL4, MOXD1, SLAIN2, LOC339166, DUSP3, SPIN2B, ANGEL1, ZNF644, CATSPERZ,
CTF1, FAM228B, ZNF407, AMT, NICN1, TMEM120B, CEP85, NPAS2, CXorf58, PHTF1, ZNF296, B3GNT5, POLDIP3, GRK4, MIR3176, HSPH1, RTL8C, IGBP1, ZC3H12D, NPEPPS, CLPSL2, MAGED1, SLITRK4, PCDHA13, KANSL1-AS1,
ELP2, NANOS1, GAL3ST2, RHOBTB2, ARAP2, FOXD3, EFCAB13, NT5C3A, SLC29A2, PYCARD, NPTX2, KCNC1, TNFRSF10A, MYL11, TINAGL1, UBE2E1, SINHCAF, EXT2, DHH, RXFP1, FOXL2, KIFC2, CORO2B, SYT15, SCNN1A,
HOXA-AS3, MARVELD1, COX8C, PPP2CB, RNF175, TLX3, SPN, MCF2L, PRKAR2B, MYOZ2, HPN-AS1, LINC00235, RBM3, ARHGAP44, ADAMTS5, PIP5K1P1, KLLN, PLPP5, PRDX3, ATP5MF-PTCD1, PIK3CD-AS1, TFAP2C, ZNF320, FAM182A, COL18A1-AS2,
PDGFRA, MYOM1, IRAK1BP1, CDX2, CNR1, ANKS1B, FTHL18P, PLEKHH3, GCC2, NPAS4, RSPO1

Low dna methylation (1372):
CPEB1, BOK, HPCA, PPAN, MRPS17, SLC38A7, NCOA6, UBXN11, CHST12, ZGLP1, ARL2, USP3-AS1, BEAN1, WDR1, TRIM50, FAM20C, SLC6A17, CAMK2D, GUCY2GP, FIS1, FHIP1B, PPAN-P2RY11, RAP1A, ACBD6, ATP6V0CP3,
ARMH4, KCTD11, RNF222, IGSF11, CD81, REEP1, SPTLC2, NOL12, IL17C, CD36, GALM, RHOU, MAST3, PITRM1, OLFML2A, BLOC1S2, PLA2G15, NPTX1, NMB, ERC2, ZNF691, ATP8B2, PAEP, CSNK1D, FGFR2,
TAL1, LINC02693, RAB17, CD276, PLCG1, PLEC, BCAR1, SLC35D1, MIB1, PPIL2, SYT11, TRIOBP, IARS2, CLUH, RASGRF1, WDR59, PDLIM7, TUT1, NKD1, TRIO, TACC3, SEPTIN4, ERFE, AFG3L1P, YJEFN3,
MOSMO, VPS35L, PTGS1, ARHGAP35, CXCR2, LITAF, EPSTI1, MAPK3, CLDN4, PLOD1, ARHGEF10L, LMNA, CRKL, SLC4A4, DDX17, POC1A, FCGRT, ZNF526, ADAMTS10, NAP1L1, SPSB1, DMKN, TOLLIP-DT, CABIN1, BPI,
TMEM184A, MYO1C, SSH1, SETD1B, EHD1, PKP1, WNT9B, BCL11A, CNTFR, ZNF511, PLEKHG6, HID1, TSC22D4, SH2B1, CDHR5, CDC42EP4, AQP6, KMT2B, NAB2, ZNF329, SLC44A2, KRTAP17-1, UBALD1, PPFIA3, PIP5K1C,
VASN, CNGA3, OLFM2, PPP1CB, SKI, TRIP10, PPP1R3C, MGLL, AFAP1, MBNL1-AS1, MBNL1, EFL1P1, DYDC1, MYH9, KCNN3, ZNF709, DISC1, FAAP20, NKAIN3, CHKB-CPT1B, TSPOAP1, ZNF865, RGS19, PLEKHA1, TOR2A,
LOC90784, PPP1R12B, KLF16, AEBP2, SDCBP2, CRMA, FGFR4, PRELID3A, FXN, PRSS53, NFKBID, PRTN3, CKAP4, SPSB3, GNB2, C1QTNF12, SPON2, GPR17, GRID2IP, VPS18, HSF1, ZNF251, IL12RB1, CYTH1, LINGO3,
TVP23C, KIF13B, CFL2, RASGRP2, SLC6A6, DNMT3A, NKPD1, WNT2B, CHMP6, TEF, SLC52A3, MAD2L2, FRMD1, ITPR2, HDAC4, GLIPR2, PLEKHO1, WDR81, MACF1, PREX1, COL16A1, UBR4, SYNM, TOM1L2, CHN2,
PDIA2, RASGEF1A, RNF112, EIF2AK1, GAB4, CPT1B, LOC100130238, ZKSCAN7, SDK2, B3GALT4, KCNAB3, CAD, PACS2, COL4A4, FMN2, OGT, ZNF70, ERF, TNFRSF14, AXIN1, CHURC1-FNTB, FEZ2, SEPTIN9, IPO5, ANKS1A,
SPDYA, KLC1, FBXL22, IL36R, EDEM3, FLJ37035, SFMBT1, ZNF576, USP43, SIRT7, MPDZ, SVIL, JDP2, CSNK1E, TUFT1, GOLGA6L7, DCAKD, SLF1, CREB3L1, PCDH9, PALM2AKAP2, DUSP26, FAM184A, TRIM45, LOC652276,
FZD5, SAMD4A, CDK2AP2, TMPRSS3, PYCR1, MLC1, DTNBP1, NCAPH, TAFA2, NR1D1, DEAF1, NAV1, NACC1, SSH3, SAMD14, ELOVL2-AS1, LINC00163, SLX9, LOC728554, OSCP1, BCAS3, GFRA2, NAALADL2, LOC440040, SLC2A14,
LOC400927, TNNT3, TMEM72-AS1, LIMS2, FOXN3, TRIM72, TTC13, CCDC57, SZT2, GPR179, GDF5, KMT5C, ATP5F1D, SYNGAP1, CNP, YWHAE, TBC1D10A, AP3M2, PIK3R6, KCNA5, MYRF, APLNR, ZNF626, PARP10, ZNF891,
HMOX1, HDAC7, BLOC1S1-RDH5, MAP3K14, ERICH1, PHC2, SLC7A8, SIRPA, LUZP2, DNAH9, ARPIN-AP3S2, PLEKHG3, IL6R, GBP2, BIN3, ATP1A3, PHF21B, NAT14, RSAD1, LMBR1L, S100P, APOB, LOC388849, DNMBP-AS1, PEX10,
NUTM2A-AS1, KAT5, TNNT1, BRI3, PSAPL1, HSF5, TUBGCP2, SDHB, TMEM115, MYBPHL, CASKIN2, LRFN5, TMEM79, ZMIZ1, MAP2K7, DNAH1, PTPN23, TAMM41, PITPNM2, XDH, OAZ1, CCDC47, YBEY, ITSN1, ACOXL,
PLXNB1, ACER1, CLASP1, BET1L, SETDB1, ZNF429, BCL6B, LMO1, RSPH14, SYT1, FAM161A, XKR6, EBI3, USP37, VPS53, KIAA0232, PLAC1, KIAA1614, HMGXB3, CCPG1, KDM5B, LDB2, GPD1, SNX21, ETV3,
KPNA5, TRPM7, TMEM219, ZFYVE1, TTC33, LETM1, RSL24D1, KLHL12, TEK, SLC9A7P1, ZNF155, SERTM1, ZNF724, NXN, TLCD4, ZNF280D, TRAF7, ESRP1, PANX3, KRT83, AKAP6, ACP7, NEK9, AGBL2, FYCO1,
CDC34, COMMD1, ZNF213, KCNV2, QSOX2, LZTR1, STARD13, LGALS8, MGC39545, PLCG2, MLN, INMT, ZNF44, MIR5703, ITPA, EPPK1, ODF2, LMBR1, IPPK, RAD9A, PRODH2, ITPK1, KLF15, GDAP1L1, KCNH6,
EIF4E2, CCKAR, PDLIM4, FARS2, LOC727751, AKR1C1, SUCLG2, GOLGA6L9, LCN8, KIAA1671, UBAC1, KIAA0319L, TNFAIP8, FHOD3, DCP1B, ZNF768, PCDHB18P, ME2, GNAT1, CA4, LGR6, GARNL3, TSNAX-DISC1, COTL1, ALAD,
ERLIN1, IGFALS, CLPP, TRNP1, NDUFA13, MLLT1, SRD5A1, SOX13, TRERF1, COL5A1, NUPR2, ADAM32, LOC730668, MARK3, ESPNL, UBE2R2, CTAG2, EPHA2, GOT2, INPPL1, GPR26, ARNT2, PIGQ, PAX2, UBP1,
ANKRD30B, SPTAN1, FMNL3, CPNE6, NCF4, ZDHHC1, GSTM2, PRSS30P, AP3S2, GSTM4, STAP2, BNIP3, AHNAK2, PRPF6, FOXK1, MXRA8, PHLDB3, DOC2A, RRBP1, FAF2, PTCHD3P1, UBA52, ARHGEF40, IRF2BP1, PDXDC2P-NPIPB14P,
MIIP, PRLHR, ADAM19, SPDYE4, GFRA1, ADGRL2, FAM53A, CYP4F2, AMPD2, WDR83, TIMP3, AGL, CPLX2, ADGRG2, AACS, LRRC56, ATP6V1E1, BCL7A, ZFP36, SIK1, ADAMTS15, SIPA1L3, YARS1, MNT, MIDEAS,
COL6A1, GSDMD, SENP2, PLEKHD1, RAB3IL1, WIPI2, DNAJC3, COL7A1, MADCAM1, LARP4B, BICRAL, KIAA0930, ZDHHC14, AAMDC, DPYSL5, NCOR2, YPEL1, CPLX3, RAB3D, ADAR, FERMT3, DCAF4, DDAH2, RGMA, SH2D3A,
MACO1, PCDH7, SGMS2, BCAN, WDR47, PLCH2, CTHRC1, RBL1, B3GALT6, ZNF521, ZDHHC7, PPM1F, OLMALINC, SCD5, CD151, KCTD16, FBXO41, ZSCAN22, TMEM53, TGM3, ETNK2, ADIRF, HSPB8, STXBP5-AS1, FBN2,
GK5, HARS1, PUM1, TKFC, CMIP, FILIP1, PLEKHH2, LOC100129931, EPHB4, FBRS, KIF3C, ZNF890P, SENP8, PPP1R16A, CTU2, SPRY4, MRPS10, HBS1L, CCDC170, ARHGEF26-AS1, MTUS2, SMTN, GCH1, KCNK3, PADI3,
ITCH, TMEM26, HP1BP3, DCLK1, GNAQ, HAR1B, MAF, SPG21, LINC00482, CHST6, PTCRA, CTDP1, LOC401010, PLEKHA4, PRICKLE1, DCST2, TRIM5, MCM2, ANKRD35, IGFBP2, IGSF9B, ING2, CD2BP2, MIR589, C5orf24,
PSMA3-AS1, SYNGR4, MRNIP, LOC653513, GATD1, TLCD2, FRMD6-AS2, BOC, PSG10P, VPS28, BCAR4, CATSPERG, KDM8, TBC1D16, METTL21C, SCFD2, WSB2, ATF7IP2, COL4A1, PHF13, PEX11G, SMO, WNT3, TRIM43B, TICAM1,
MYDGF, FSCN3, PLPPR4, TRAPPC10, NCSTN, GDF5-AS1, KLHL17, RDH5, ETS2, TAGLN, HSPB1, AKT1, NCLN, TOM1L1, GPX2, OLFML2B, TMEM163, ZNF878, DACT3-AS1, TRIM22, KLHL10, SYT8, LINC00511, LOC440434, SUPT20HL1,
H2BP1, KRT40, DCAF11, PPCDC, CAMKK1, MAP4K1, ITGB6, KIAA1656, CEP57L1, DNAJA1, ZFP91-CNTF, GGA2, GSDME, ZFP91, IPO13, ZBTB44, NCKAP5L, HSBP1, SYN3, GON4L, ABRAXAS1, NOTCH1, CNTN2, FBL, AP1M1,
ZNF423, UBE2I, TLK2, LOC100130417, DNAJC6, NPHS1, MLKL, PYGB, GALNT2, TSPAN32, C19orf81, TNPO2, FLRT1, GNG12, SLC38A2, LMCD1, ZNF624, PITPNM3, MED25, FAAP100, HAGHL, ELAC2, GPAT2, TAPT1, CACNG5,
DIAPH3, DIO2-AS1, RICTOR, SGTA, MBD6, DNAH17-AS1, AGPAT3, RNF170, LOC284395, TMED6, MOK, C2CD2L, CTSF, TLCD3B, CAB39, TRMT61A, ORMDL3, MIR338, LOC100132735, MIR3065, GAB2, CLPX, CCN6, DDX54, RBM19,
KBTBD12, NSMCE1, TOP6BL, RAB11FIP2, CLTB, SLC16A9, COL2A1, SLC9C2, KLHDC9, ARHGAP32, RARA, STT3B, C10orf55, GALNT1, PLAU, SLC25A19, PRRX2, NCF2, MAP1A, GIGYF1, TMEM233, ASAP1, ILF3, MYMK, SLC35F4,
U2AF2, TPPP3, CGNL1, AKR1C4, HYDIN, CD19, C1orf141, MAP1LC3A, TMC3, NIPA1, KCNE4, XCR1, SPEG, KRT72, MOB1A, STK40, KDM5A, ADAM8, BLCAP, TLE2, NUDT14, GSEC, NPRL3, ATXN10, ERBB4,
CAMSAP3, C14orf132, MSI1, QRFPR, MUM1, NFATC1, FKBP11, MYH11, MINK1, LMAN2, TMEM51-AS1, ALDH3A2, FCHSD2, SLC5A6, LINC00668, FAM3D, SCAF1, FBXL20, CDH12, DEDD, LINC01565, RAMP1, STK10, VIT, ARSA,
NLGN4Y, FEM1B, PTGER3, PRSS42P, GRIN2D, MAX, RAB11B-AS1, PSME3, TRAPPC12, DONSON, DLEU2, MUC16, ACTG1, UBAP2, TNRC18, RHOQ, AMIGO2, KLHL29, PTTG1IP, NYNRIN, C10orf71, ASXL3, BMPER, ATP2C2, RRP15,
SLC2A3, LYSMD1, TVP23C-CDRT4, RPH3AL, SLC35B2, TCL1A, GOLPH3, PICSAR, PRKD2, LOC100128531, ABR, CAMK2G, LGALS1, MIRLET7BHG, GIPR, MRPS35, ZNRF3, GPS2, MIR924HG, LCN6, UST, UBTF, CHDH, ZNF609, TM6SF2,
ADHFE1, MZT2B, MAP2K2, TMEM134, RXRA, KMT2A, PPP1R1B, GRIN2A, GRK1, CALCOCO2, FZR1, AHNAK, ENTHD1, EFCAB5, NELFCD, RAB15, LOC100506388, C1orf198, GPATCH2L, C1orf105, SPINT1, PATL1, BAX, TEAD4, KLHL38,
NHERF2, BTG2, PPIE, SLC25A13, ZFPM1, TSGA10, DNAH7, NPLOC4, SELENOK, UBXN1, FMNL2, SLC2A4RG, CIC, SELENOW, WEE1, SFSWAP, PTPN18, OTUB1, AGT, NUP210, LOC221122, TBC1D10C, SERHL, PTPRJ, SH3PXD2B,
ZBTB7A, DNAJB12, CHRNA2, FRMD6, CFAP157, MFN2, ADSL, PILRA, TARBP2, TTC38, CCDC137, POLR3GL, PDCL3, LDHD, APTX, RRP12, LOC100294362, VGLL4, STS, TUBAL3, SLC9A2, ZNF287, DHDH, SERINC5, SERTAD3,
JMY, POLRMT, PITPNC1, LTBP2, AS3MT, WDR25, ACAP1, ZNF625-ZNF20, AP2S1, CHLSN, SLFN13, KCTD13, CELA2B, ZNF326, ZNF646, BARX2, ATP13A2, BSDC1, SLC16A6, NAGPA-AS1, HIC2, HTATIP2, AK1, CHRNG, NYAP2,
C8G, EOLA1, LARS2, KIF22, ATP1A4, ECHDC3, SMAD5-AS1, ASPHD1, PDCD6, NAAA, BIN1, PACS1, TPM1, ZNF33B, TRMT1, SLC49A3, ITPKC, MAEA, TSPAN10, ADAMTS6, DRC8, SERINC2, PITPNB, KCNQ4, AP2A1,
RARG, CIT, ACSF3, RCCD1, CRISP2, COA3, WDR53, URI1, ZNF284, LINGO1, UBL7-DT, KNOP1, ALDH1L1-AS2, PADI6, ZSCAN12P1, ARL4D, SH2D5, AP3M1, RRN3P3, WDR73, PLVAP, DHX8, FRY, ZNF324B, FGD5P1,
CACNA1E, GPRC5C, AREL1, PIGS, CECR3, DDX19B, PKIG, LINC00028, PRAG1, AP3B1, RCC1L, MVK, NBEAL1, MEGF6, DAPK3, E2F3, CD38, NXNL1, MAGEA4, LOC100507564, LOC284080, BCR, LRRC37A6P, MRC2, SDE2,
LOC148413, MAP1LC3B2, LMOD1, CCDC116, SLX4, TPCN2, CEP192, CGN, GARRE1, ARHGAP42, ENTPD3-AS1, MBD2, OSER1, CASS4, RBM38, CLSTN3, TRARG1, DCK, MYLK2, ZNF22-AS1, PRR11, ESYT2, FOCAD, LSM12, DDR2,
RCOR3, LRP5, MIS18BP1, SRRM2-AS1, RANBP3L, TBC1D9B, GUCA1C, SNRNP35, DDX21, GNB1, MCCC1, ZNF793, GFI1B, CST6, SPATS2L, PAM16, MRPL40, NUCB2, CHRND, TRIM71, MAPK11, RTBDN, ASCL4, CEL, NPPB,
SLCO1B3, LRP4, POMT2, C12orf56, TOP3A, TTTY14, CBX2, ATF7, FADS1, TMEM8B, CDX1, ITPRID2, TCOF1, OPN4, MSH2, HSPG2, ZBTB9, PSAP, C1QTNF1-AS1, MIR4321, TNIP2, PNPLA5, PABPC4, ZNF605, OCLN,
FLJ36000, IQSEC2, FARSA, MCRIP2, SPSB4, TUBA1A, ADGRG4, ZNF600, C6orf136, CDK11B, TPBGL, PDZD2, C1orf210, PCSK9, LRRC8B, ST6GALNAC2, SFXN4, PPEF2, TRIM13, TSHZ1, STIMATE-MUSTN1, STIMATE, IFT56, ZNF641, CALHM2,
MIR4746, TNS3, EDNRA, SART1, RRP9, CYB5R3, LCOR, KCNN4, ATPAF1, CIMIP5, BMF, QNG1, GET3, CIMIP2B, RASSF6, MAPK7, ACTA2, GLIS1, TALDO1, SLC9A7, LOC100130370, SACS-AS1, LINC02078, HEXIM2, DVL1,
TYMP, TKT, GNAZ, EIF3M, SLC30A9, EMC10, TMEM254-AS1, DEPDC5, CYFIP2, ACTG2, ESPL1, CIAO3, MAFK, SLC25A28, ZNF598, RGS11, KREMEN2, TAFAZZIN, RNF213, DENND11, GLYR1, CLDN2, STAMBPL1, GFM2, GLMN,
USP19, CHSY1, LOC440704, TPTE2P5, STXBP2, CDK15, RPAP2, POMGNT1, CA12, SYTL4, RAD51B, PTOV1, HIRIP3, ADPRS, PUDP, CRYBA2, DENND4C, KDR, EPHA7, SLC38A11, SLC19A1, NUMBL, NEBL, NOL4, TBX21,
PHLPP1, LOC729911, NDE1, CASP8, MYSM1, VARS2, ADRM1, ZNF516, TGM6, MIR133A2, ANKRD13A, FLJ16779, CARMIL2, IRX6, SCNN1D, PRDM5, VSIG10, EP400P1, HEIH, LINC00847, CCDC66, CACNA1C, LUC7L, FBXO5, GDF11,
LOC100049716, ABHD11, FUT6, POMT1, LINC00574, DNMBP, GSK3B, WDR45B, IRS1, ZCCHC24, XRRA1, EDC4, TNC, SLC39A4, LCP1, ZNF438, ZHX3, DGKZ, MORC4, KIAA0825, ENPP2, DMRTC2, SIRT1, DLX3, PLA2G2F,
RABEP1, TTLL2, MYRIP, SLC2A13, CD5, TM9SF4, IFNLR1, LIN9, CTBP2, SEMA6D, FRMD8P1, WNT1, HSPB7, LOC728613, TGM7, H2BC18, COMMD5, NUCKS1, LRRC23, HDAC8, HAGH, CLEC18C, RAC2, GDPD3, FBXO25,
CALM3, METTL26, DUSP21, RASSF2, DOCK3, EMILIN3, ANGPTL2, ECRG4, MYLK, VAT1L, EMILIN1, FDX2, LRRC20, P3H2, WDFY1, PPP1R8, PPP1R12A, PDXDC1, ZBTB8A, SNCB, GCSAML-AS1, SNAI1, DBP, DNAH10, HIRA,
TGOLN2, PSMB1, SLFN14, EMP2, FGF9, TOPAZ1, PHKA2, FLJ40194, TNIP1, IER3IP1, CYP20A1, TNFAIP8L2-SCNM1, LIN28A, PSMD9, CD74, ORAI1, POM121, TRIP6, ERLEC1, PTPA, LINC00242, ABCC4, C12orf76, ST18, DEXI,
SEMA4G, OSGIN1, DHX37, ZC3H18, SLC66A1LP, DRAP1, USP53, NLGN4Y-AS1, LOC100507651, NOB1, ARL2-SNX15, SRSF8, SPSB2, BANF2, PIEZO2, MRPL43, ABCB6, SMARCB1, DYRK3, ZNF610, WDR4, FCMR

Gene list: Stomach Smooth Muscle
